CDK2AP1 (Homo sapiens): relations recorded in curated interaction databases

CDK2AP1 interacts with ALDOA (IntAct/BioGRID) [PMID 26496610]; AMY1A (IntAct/BioGRID) [PMID 17353931]; AMY1B (IntAct/BioGRID) [PMID 17353931]; AMY1C (IntAct/BioGRID) [PMID 17353931]; APEX1 (BioGRID) [PMID 28986522]; ARID4B (BioGRID) [PMID 24981860]; ATPAF2 (IntAct/BioGRID) [PMID 32296183]; BCL11A (BioGRID) [PMID 24981860]; BCL11B (BioGRID) [PMID 24981860, 33961781]; BCOR (BioGRID) [PMID 26687479]; BPTF (BioGRID) [PMID 24981860]; BRD2 (BioGRID) [PMID 30554943]; BRD3 (BioGRID) [PMID 30554943]; BRD4 (BioGRID) [PMID 30554943]; BRMS1L (BioGRID) [PMID 24981860]; C17orf49 (BioGRID) [PMID 24981860]; CARD9 (IntAct/BioGRID) [PMID 32296183]; CBL (BioGRID) [PMID 36470425]; CCDC136 (IntAct/BioGRID) [PMID 25416956, 32296183]; CDK2 (BioGRID/HPRD) [PMID 10938106]; CDK2AP2 (BIND/BioGRID/HPRD) [PMID 14985111]; CHAF1A (BioGRID) [PMID 24981860]; CHAF1B (BioGRID) [PMID 24981860]; CHD3 (IntAct/BioGRID) [PMID 24981860, 25123934, 26496610, 28977666, 33961781]; CHD4 (IntAct/BioGRID) [PMID 24981860, 25123934, 26496610, 28977666, 32744500, 33283408 and 1 more].
CDK2AP1 interacts with CHD5 (BioGRID) [PMID 24981860, 33961781]; CIAO1 (IntAct) [PMID 17353931]; CIT (BioGRID) [PMID 31586073]; COPS7B (IntAct/BioGRID) [PMID 26496610]; CSNK2B (IntAct) [PMID 10094392]; DDX60 (IntAct/BioGRID) [PMID 26496610]; DPY30 (BioGRID) [PMID 24981860]; EED (BioGRID) [PMID 24981860]; ELAVL1 (BioGRID) [PMID 19322201]; ERCC6 (IntAct/BioGRID) [PMID 26496610]; ESF1 (IntAct/BioGRID) [PMID 26496610]; ESR1 (IntAct/BioGRID) [PMID 31527615]; EZH2 (BioGRID) [PMID 24981860]; FGFR3 (IntAct) [PMID 32814053]; FMO2 (BioGRID) [PMID 22242598]; GATAD1 (BioGRID) [PMID 24981860]; GATAD2A (IntAct/BioGRID) [PMID 24981860, 25123934, 26496610, 28514442, 33283408, 33961781]; GATAD2B (IntAct/BioGRID) [PMID 24981860, 25123934, 26186194, 26496610, 28514442, 33961781]; GRHL1 (IntAct) [PMID 35013237]; H2BC21 (BioGRID) [PMID 35271311]; H4C1 (BioGRID) [PMID 30804502]; H4C11 (BioGRID) [PMID 30804502]; H4C12 (BioGRID) [PMID 30804502]; H4C13 (BioGRID) [PMID 30804502]; H4C14 (BioGRID) [PMID 30804502].
CDK2AP1 interacts with H4C15 (BioGRID) [PMID 30804502]; H4C16 (BioGRID) [PMID 30804502]; H4C2 (BioGRID) [PMID 30804502]; H4C3 (BioGRID) [PMID 30804502]; H4C4 (BioGRID) [PMID 30804502]; H4C5 (BioGRID) [PMID 30804502]; H4C6 (BioGRID) [PMID 30804502]; H4C8 (BioGRID) [PMID 30804502]; H4C9 (BioGRID) [PMID 30804502]; HAT1 (BioGRID) [PMID 24981860]; HDAC1 (IntAct/BioGRID) [PMID 20523938, 21258344, 23752268, 24981860, 25123934, 26496610 and 2 more]; HDAC2 (IntAct/BioGRID) [PMID 20523938, 21258344, 23752268, 24981860, 25123934, 26496610 and 1 more]; HDAC3 (BioGRID) [PMID 33961781]; HJURP (BioGRID) [PMID 24981860]; HMG20A (IntAct/BioGRID) [PMID 26496610]; HMGXB4 (BioGRID) [PMID 24981860]; IGHA1 (IntAct) [PMID 17353931]; IGHA2 (IntAct) [PMID 17353931]; KPNA1 (BioGRID) [PMID 33961781]; KPNA6 (IntAct/BioGRID) [PMID 26496610]; LEO1 (IntAct/BioGRID) [PMID 26496610]; LIN37 (BioGRID) [PMID 24981860]; LIN52 (BioGRID) [PMID 24981860]; LIN9 (BioGRID) [PMID 24981860]; MBD2 (IntAct/BioGRID) [PMID 20523938, 24981860, 25123934, 26496610, 33961781].
CDK2AP1 interacts with MBD3 (IntAct/BioGRID) [PMID 20523938, 24981860, 25123934, 26496610, 33961781]; MBD3L1 (IntAct/BioGRID) [PMID 26186194, 28514442, 33961781]; MRFAP1L1 (IntAct/BioGRID) [PMID 21516116, 25416956, 32296183, 33961781]; MRPL22 (BioGRID) [PMID 24981860]; MTA1 (IntAct/BioGRID) [PMID 24981860, 25123934, 26496610, 33961781]; MTA2 (IntAct/BioGRID) [PMID 24981860, 25123934, 26496610, 33961781]; MTA3 (IntAct/BioGRID) [PMID 21258344, 24981860, 25123934, 26496610, 33961781]; MTF2 (BioGRID) [PMID 24981860]; MYBL2 (BioGRID) [PMID 24981860]; NANOG (BioGRID) [PMID 26687479]; NTAQ1 (IntAct/BioGRID) [PMID 32296183]; PGBD3 (BioGRID) [PMID 26496610]; PHF1 (BioGRID) [PMID 24981860]; PHF12 (BioGRID) [PMID 24981860]; PHF14 (IntAct/BioGRID) [PMID 26496610]; PICK1 (IntAct/BioGRID) [PMID 32296183]; POLA1 (BioGRID/HPRD) [PMID 10877824]; POU5F1 (BioGRID) [PMID 26687479]; PPIA (BioGRID) [PMID 17353931]; PPIB (BioGRID) [PMID 17353931]; PTPRG (BioGRID) [PMID 33961781]; PWWP2A (BioGRID) [PMID 24981860]; RAF1 (BioGRID) [PMID 36244648]; RAI1 (IntAct/BioGRID) [PMID 26496610]; RBBP4 (IntAct/BioGRID) [PMID 20523938, 24981860, 25123934, 26496610, 27705803, 33961781].
CDK2AP1 interacts with RBBP7 (IntAct/BioGRID) [PMID 20523938, 24981860, 25123934, 26186194, 26496610, 27705803 and 2 more]; RPS15 (IntAct/BioGRID) [PMID 26496610]; SAP130 (BioGRID) [PMID 24981860]; SAP30 (BioGRID) [PMID 24981860]; SGF29 (BioGRID) [PMID 33961781]; SH3GLB1 (IntAct/BioGRID) [PMID 26496610]; SHPRH (BioGRID) [PMID 24981860]; SIN3A (BioGRID) [PMID 24981860]; SIN3B (BioGRID) [PMID 24981860]; SMARCA1 (BioGRID) [PMID 24981860]; SMARCA5 (BioGRID) [PMID 24981860]; SNX27 (BioGRID) [PMID 34315543]; SPG21 (IntAct/BioGRID) [PMID 32296183]; SRC (BioGRID) [PMID 33961781]; SRRM2 (BioGRID) [PMID 16159877]; STRAP (IntAct/BioGRID) [PMID 28514442, 33961781]; SUDS3 (BioGRID) [PMID 24981860]; SUZ12 (BioGRID) [PMID 24981860]; TBL1X (BioGRID) [PMID 33961781]; TBL1XR1 (BioGRID) [PMID 33961781]; TCF20 (IntAct/BioGRID) [PMID 26496610]; TMEM165 (IntAct/BioGRID) [PMID 26496610]; TRPS1 (IntAct/BioGRID) [PMID 26496610]; TSR1 (IntAct/BioGRID) [PMID 26496610]; USP20 (BioGRID) [PMID 32296183].
CDK2AP1 interacts with VCP (BioGRID) [PMID 23383273]; VIRMA (BioGRID) [PMID 29507755]; WDR77 (IntAct/BioGRID) [PMID 26496610]; XRCC1 (IntAct/BioGRID) [PMID 26496610]; ZBTB2 (IntAct/BioGRID) [PMID 26496610, 33301849]; ZBTB7B (IntAct/BioGRID) [PMID 26496610]; ZMYND8 (IntAct/BioGRID) [PMID 26496610, 31753913]; ZNF219 (IntAct/BioGRID) [PMID 24981860, 26186194, 26496610, 28514442, 33961781]; ZNF296 (BioGRID) [PMID 24981860]; ZNF420 (BioGRID) [PMID 21988832]; ZNF512B (BioGRID) [PMID 24981860]; ZNF687 (IntAct/BioGRID) [PMID 26496610].